Endocardial fibroelastosis
Homo sapiens, Enrichr library Rare Diseases GeneRIF Gene Lists

Set type: genes associated with a disease
Resource: https://www.ncbi.nlm.nih.gov/gene/about-generif

Genes (20):
DSP, FSTL1, GATA4, HCN4, HMGCL, LDB3, LMNA, MLYCD, MT-ND1, MYH7, NEBL, NKX2-5, NNT, OBSCN, PRDM16, RYR2, TNNT2, TPM1, TTN, YWHAE
